Bile duct hyperplasia
Homo sapiens, DisGeNET, all sources

UMLS: C3672440
Class: Disease or Syndrome

Score below 0.1, mostly text-mined (9):
- E2F1 (E2F transcription factor 1)
- EPHB2 (EPH receptor B2)
- GPT (glutamic--pyruvic transaminase)
- JUND (JunD proto-oncogene, AP-1 transcription factor subunit)
- MUC1 (mucin 1, cell surface associated)
- MAPK1 (mitogen-activated protein kinase 1)
- MLYCD (malonyl-CoA decarboxylase)
- FOXP3 (forkhead box P3)
- FBXW7 (F-box and WD repeat domain containing 7)
